Compound: PD119515
Species: Homo sapiens
Database: Probes & Drugs

Targets (9):
- MAOA (monoamine oxidase A): biochemical pActivity 6.3
- SORD (sorbitol dehydrogenase): biochemical pActivity 4.15
- MAOB (monoamine oxidase B): biochemical pActivity 6.3
- CA9 (carbonic anhydrase 9): biochemical pActivity 7.33
- CAWG_05553: cellular pActivity 5.45
- AKR1B1 (aldo-keto reductase family 1 member B): biochemical pActivity 5.62
- CA12 (carbonic anhydrase 12): biochemical pActivity 7.04
- ALDH2 (aldehyde dehydrogenase 2 family member): biochemical pActivity 5.82
- HSD17B3 (hydroxysteroid 17-beta dehydrogenase 3): cellular pActivity 6.0
